Organism: Homo sapiens
Source: Harmonizome dataset CTD Gene-Chemical Interactions
Set type: chemical
Association: gene-chemical associations by manual literature curation
Measurement: association by literature curation

Genes (38):
AIFM1 BAK1 BAX BCL2 BCL2L1 CASP3 CCNA2 CCND1 CCNE1 CDKN1A CDKN1B CDKN2A CYCS DIABLO DNMT1 DNMT3B EP300 H3-4 H4C16 HIF1A IFNG IL6 KDR MAGEA9 MAP1LC3B
MAPK8 MCL1 MKI67 MMP2 MMP9 PCNA RELA TNFRSF10A TNFRSF10B TNFSF10 TP63 VEGFA XIAP

Set: entinostat
Link: http://ctdbase.org/detail.go?type=chem&acc=C118739
